spinal cord dorsal/ventral patterning
Homo sapiens, Gene Ontology annotations

The process that regulates the coordinated growth and differentiation that establishes the non-random dorsal-ventral spatial arrangement of the spinal cord.

Identifier: GO:0021513
Synonyms: spinal cord dorsal-ventral patterning; spinal cord dorsoventral patterning
Parent terms: is a dorsal/ventral pattern formation; part of spinal cord patterning
Child terms with annotated genes: ventral spinal cord interneuron fate commitment (3)
Aspect: biological process
Evidence codes: IEA electronic annotation; IMP mutant phenotype; ISS sequence or structural similarity

Genes annotated directly (4):
- CHRD (chordin): involved in, IMP PMID:11472837
- GLI2 (GLI family zinc finger 2): involved in, ISS
- IFT122 (intraflagellar transport 122): involved in, ISS
- SMO (smoothened, frizzled class receptor): involved in, IEA

Further genes annotated to more specific terms (3):
ASCL1, DLL4, FOXN4
